microRNA set: EYA3
Species: Homo sapiens
Database: miEAA, NPInter mature

microRNAs (10):
- hsa-miR-1297
- hsa-miR-145-3p
- hsa-miR-26a-2-3p
- hsa-miR-26b-3p
- hsa-miR-30b-3p
- hsa-miR-410-3p
- hsa-miR-4268
- hsa-miR-4271
- hsa-miR-4465
- hsa-miR-543
